carboxylic acid transmembrane transport
Xenopus tropicalis, Gene Ontology annotations

The process in which carboxylic acid is transported across a membrane.

Identifier: GO:1905039
Parent terms: is a carboxylic acid transport; is a transmembrane transport
Child terms with annotated genes: aspartate transmembrane transport (9); creatine transmembrane transport (1); L-ascorbic acid transmembrane transport (2); pantothenate transmembrane transport (1); proline transmembrane transport (3); tricarboxylic acid transmembrane transport (1); lactate transmembrane transport (2); D-alanine transmembrane transport (1); D-serine transmembrane transport (1); succinate transmembrane transport (3); malate transmembrane transport (1); serine import across plasma membrane (1); folate transmembrane transport (1); serine import into mitochondrion (3); pyruvate transmembrane transport (2); fatty acid transmembrane transport (6); L-alpha-amino acid transmembrane transport (30); glycine import across plasma membrane (7); glycine import into mitochondrion (1)
Aspect: biological process
Evidence codes: IBA biological aspect of ancestor

Genes annotated directly (2):
- slc16a14 (solute carrier family 16 member 14): involved in, IBA
- slc16a9 (solute carrier family 16 member 9): involved in, IBA

Further genes annotated to more specific terms (62):
- abcd1 (ATP binding cassette subfamily D member 1)
- abcd2 (ATP binding cassette subfamily D member 2)
- abcd3 (ATP binding cassette subfamily D member 3)
- abcd4 (ATP binding cassette subfamily D member 4)
- cd151 (CD151 molecule (Raph blood group))
- LOC100488353 (sodium-coupled monocarboxylate transporter 1)
- LOC100495907 (mitochondrial ornithine transporter 1)
- LOC100496215 (excitatory amino acid transporter 5)
- LOC100496635 (excitatory amino acid transporter 2)
- lrrc8e (leucine rich repeat containing 8 VRAC subunit E)
- mfsd12 (major facilitator superfamily domain containing 12)
- MGC108450 (MGC108450 protein)
- mpc1 (mitochondrial pyruvate carrier 1)
- mpc2 (mitochondrial pyruvate carrier 2)
- sfxn1 (sideroflexin 1)
- sfxn2 (sideroflexin 2)
- sfxn3 (sideroflexin 3)
- slc13a2 (solute carrier family 13 member 2)
- slc13a3 (solute carrier family 13 (sodium-dependent dicarboxylate transporter), member 3)
- slc16a1 (solute carrier family 16 member 1)
- slc16a12 (solute carrier family 16 member 12)
- slc16a7 (solute carrier family 16 member 7)
- slc17a7 (solute carrier family 17 (vesicular glutamate transporter), member 7)
- slc19a1 (solute carrier family 19 (folate transporter), member 1)
- slc1a1 (solute carrier family 1 (neuronal/epithelial high affinity glutamate transporter, system Xag), member 1)
- slc1a2 (solute carrier family 1 member 2)
- slc1a3 (solute carrier family 1 member 3)
- slc1a4 (solute carrier family 1 (glutamate/neutral amino acid transporter), member 4)
- slc1a5 (solute carrier family 1 member 5)
- slc1a6 (solute carrier family 1 (high affinity aspartate/glutamate transporter), member 6)
- slc1a7 (solute carrier family 1 (glutamate transporter), member 7)
- slc23a2 (solute carrier family 23 (ascorbic acid transporter), member 2)
- slc25a1 (solute carrier family 25 member 1)
- slc25a12 (solute carrier family 25 member 12)
- slc25a13 (solute carrier family 25 member 13)
- slc25a15.2 (solute carrier family 25 member 15, gene 2)
- slc25a18 (solute carrier family 25 member 18)
- slc25a22l (solute carrier family 25 (mitochondrial carrier: glutamate), member 22 like)
- slc25a29 (solute carrier family 25 (mitochondrial carnitine/acylcarnitine carrier), member 29)
- slc25a38 (solute carrier family 25 member 38)
- slc36a1 (solute carrier family 36 (proton/amino acid symporter), member 1)
- slc38a2 (solute carrier family 38 member 2)
- slc38a5 (solute carrier family 38 member 5)
- slc3a2 (solute carrier family 3 (amino acid transporter heavy chain), member 2)
- slc5a6 (solute carrier family 5 (sodium/multivitamin and iodide cotransporter), member 6)
- slc5a8 (solute carrier family 5 member 8, gene 1)
- slc6a14 (solute carrier family 6 member 14, gene 1)
- slc6a14.2 (solute carrier family 6 member 14, gene 2)
- slc6a20 (solute carrier family 6 (proline IMINO transporter), member 20)
- slc6a5 (solute carrier family 6 member 5)
- slc6a7 (solute carrier family 6 member 7)
- slc6a7l (solute carrier family 6 member 7 like)
- slc6a9 (solute carrier family 6 member 9)
- slc7a1 (solute carrier family 7 (cationic amino acid transporter, y+ system), member 1)
- slc7a10 (solute carrier family 7 (neutral amino acid transporter light chain, asc system), member 10)
- slc7a11 (solute carrier family 7 member 11)
- slc7a2 (solute carrier family 7 member 2 gene 1)
- slc7a2.2 (solute carrier family 7 (cationic amino acid transporter, y+ system), member 2, gene 2)
- slc7a6 (solute carrier family 7 (amino acid transporter light chain, y+L system), member 6)
- ttyh1 (tweety family member 1)
- ttyh2 (tweety family member 2)
- zfyve9 (zinc finger FYVE-type containing 9)
